MAP kinase phosphatases
Homo sapiens, HGNC gene groups

Identifier: HGNC group 895
Parent terms: subgroup of Dual specificity phosphatases (DUSP)

Members (11):
DUSP1 DUSP10 DUSP16 DUSP2 DUSP4 DUSP5 DUSP6 DUSP7 DUSP8 DUSP9 STYXL1
